Organism: Schizosaccharomyces pombe
Source: Gene Ontology annotations
Aspect: molecular function
Evidence codes: IBA biological aspect of ancestor

Genes annotated directly (2):
- dcn1 (neddylation protein Dcn1): enables, IBA
- ubc12 (NEDD8-conjugating enzyme Ubc12): enables, IBA

GO term: NEDD8 transferase activity
Catalysis of the transfer of NEDD8 from one protein to another via the reaction X-NEDD8 + Y = Y-NEDD8 + X, where both X-NEDD8 and Y-NEDD8 are covalent linkages.
Identifier: GO:0019788
Parent terms: is a ubiquitin-like protein transferase activity
Child terms with annotated genes: NEDD8 conjugating enzyme activity (1)
